Set: A172_CENTRAL_NERVOUS_SYSTEM
Species: Homo sapiens
Database: Harmonizome dataset CCLE Cell Line Proteomics
Description: Glioblastoma cell line (Cancer Cell Line Encyclopedia)
Link: https://depmap.org/portal/cell_line/A172_CENTRAL_NERVOUS_SYSTEM
Set type: cell line
Association: gene-cell line associations by differential expression of genes across cell lines
Measurement: protein expression by mass spectrometry

Genes (319):
JUNB TMEM127 MTO1 PKP1 NEO1 MEN1 MAU2 EMC2 MAN1A1 VMA22 TFB2M HOMEZ WWOX SURF2 RANBP6 ZNF800 ADAMTS1 DAGLB MARVELD2 MRM2 KCTD13 TMEM185B CDYL PRPF39 MLYCD
ZFC3H1 RABGAP1L ATG7 TMLHE SLC52A2 NONO CT45A1 PTEN OPHN1 NME6 PYROXD1 ZNFX1 MRPL40 SP6 PPP2R3C C2CD2 PRKAR2B MACROD1 ACOX3 PLAAT3 EIF2S1 DTWD1 HMGA2 SCN11A ZBTB10
CCDC59 GINM1 MTM1 SMARCC2 MAGEA8 RAB18 SINHCAF GOLGB1 PPP1R35 UPF2 PMS1 SLC38A10 EIF2S3 NDUFAF7 RNASEH2A CDC27 PHC2 STS NRDE2 STX10 COMTD1 KLHDC4 CD58 TUT4 LARP1
ILF3 LZTS2 NUP93 SSBP2 UBAP2L SYVN1 SGPP1 PRPS2 SLC12A9 KIAA0513 SOX13 TPM2 SRSF8 LIPT2 FSCN1 ATP23 NEDD4 TRAF3IP2 USP36 TAF3 SUPT5H PCYOX1 DNAJC14 TSLIG1 CCNA2
TOR1A LIG4 GGACT TRIM32 SEPTIN11 TJP1 DLAT MESD NDUFS4 HEXIM1 KMT2E ANXA11 STK32C PTPN7 OTUD3 NUP214 ABHD5 ALDH1A1 METTL3 UBASH3B AGPS GDE1 PICALM MTMR12 IRAK1
HYOU1 ZNF451 F2 REXO4 PTBP2 PIGT CTCF SELENOT ROS1 MALSU1 ZNF532 KCTD20 PRPF4 AGPAT5 NCLN CDK7 AARSD1 ABCB8 PPM1B YY1AP1 ANAPC1 TLR3 FIP1L1 TESC GALNT3
EVI2B ZNF830 HGH1 B3GLCT PSMD2 NFRKB DCAF13 LENG8 DHX37 SKP2 AP1G2 PIMREG POLR1B DECR1 ALPP RPS7 GLDC DENND3 EIF2AK3 FRRS1 UBR2 SPOP POLR3B LIN37 SLC25A4
G3BP2 HSH2D RBM19 CNTLN BAIAP2 CPS1 PI4KAP2 B3GNT2 NT5E JAG1 LARP7 CCDC82 TNRC18P2 POLA1 SOX9 VTI1B CEP72 UBXN2B GIGYF2 TRAM1 AZF1 AMACR MRPS18A MLLT1 SLC11A2
EIF2B3 SPINT1 ADH5 MAP3K20 TEFM UBQLN2 MKI67 EIF5A RDH10 LLGL2 DNAJA2 AHSG PTPN13 SRGAP3 FKBP1A ABHD6 C1orf122 TRAF3 GABPB1 SWAP70 TBPL1 PTS C9orf40 POLR1A OTUB1
RBPJ GAA ELL STX4 HABP2 IPO7 ZKSCAN1 GSTO1 LLGL1 MCCC2 RFC1 PCOLCE SDAD1 TCOF1 ZDHHC13 MRPL14 ATXN7 LRIG2 EEF1E1 TAF5 RNF149 MRPS28 VPS35 RRP8 PIAS2
SASH3 CCDC6 EVI5 PYGL TM7SF2 HM13 ATP5MC2 DDX49 HEATR5B ZBTB7B ACO2 ACOT4 RBM45 IGF1R MRPL18 TJP3 ELMO3 MMACHC DPYD PLOD1 RAB3IL1 TTC27 WDR46 SUMO3 STXBP2
PSMD11 TXN2 IGF2BP3 CALML3 DDX52 SNAPC4 BHLHE41 MTA3 DDX19B MCUB RESF1 MSTO1 ACAP3 CYBRD1 RCE1 PAGR1 LSG1 FDX2 EPHA6 TIMM21 SLF2 APTX NFIX COX16 EMC1
INTS14 CACNA1A PEBP1 EXOC6B PPP3CA DYNC1LI2 ELOB DHX32 NKX2-1 PPP1R14B ZBTB4 EFR3A RECQL5 RPTOR FAM76B AKAP6 THTPA TIMM8A TLE5
